ZNF33B (zinc finger protein 33B)
Homo sapiens, ChEA3 tissue library, pancreas

Content: genes co-expressed with the factor in samples of this tissue

Co-expressed genes (300):
CELA2B, SYNJ2BP, PAIP2B, ZNF33A, SERPINI2, AZGP1, CADPS2, VPS50, ACOX1, PRSS3P2, NUGGC, SPG11, SCAND3, CPB1, TTI2, SAMD13, TCEA3, TRIM69, NR5A2, INSR, PLLP, LNX2, ZNF641, REPS2, RIMS1,
PNLIPRP1, GATM, SLC43A1, AKR7A3, HDGFL1, CELA2A, PBLD, HEATR5A, CASP9, HOMER2, ARPIN, GP2, B3GALNT2, HEATR5B, TNFAIP8, MINDY1, TC2N, SLC16A7, FUT1, RASGRP3, EIF2AK3, SLC16A10, PTF1A, ARSD, PRSS3,
ODR4, EPB41L4B, SLC39A5, ZFP14, HTR3A, FAM114A2, CTRC, FAM166AP10, IRAK4, DCAF11, REXO1L8P, VPS41, H4C16, ESRRAP2, PPP1R9A, ESRRG, ADCY9, FGL1, PYROXD1, SECISBP2, TBCK, ZNF28, SRBD1, UTP14C, CYP4V2,
PATJ, PM20D1, NMNAT1, ZNF252P, SLC12A8, CLCC1, AMY2B, SARDH, AQP8, EYA3, SLF2, PAFAH2, CTRL, OR4C48P, MTR, WDR11, RNASEL, WASHC4, SUGT1, RAPGEF5, HOMEZ, AMYP1, E2F3P2, CATSPERB, KANSL1L,
FAM166AP2, SYNE1, CTC1, ERP27, GPR155, RNF115, RP5-862K6.4, PCCA, H4C2, CPA2, DENND4C, DBT, ZNF765, ZNF347, FGD4, ADAMTS17, PDZK1, TRIP11, ZNF605, CDC5L, CTD-2245F17.3, SLC16A12, RALGAPA2, RP11-732A19.1, ZNF135,
GDAP2, CDKAL1, NIPAL2, SLC33A1, RCBTB2, ABAT, FBXL4, PAPOLG, VAV3, TTC39B, TPST2, KLK1, VPS36, SMIM14, REG3G, TMEM260, ELOA3DP, ZNF468, REXO1L3P, SLC41A2, USO1, CCPG1, KANK1, UBR2, ZNF844,
SEC14L6, UBR1, SOX6, CUZD1, MTUS1, PRKACG, ZNF280D, PKHD1, CELA3B, PRSS2, RP11-15B24.3, SLC1A4, ZBTB37, ZNF268, SPATA13, AC114783.1, CNTN4, AF003529.2, ENPP1, RP11-192I24.1, ZNF525, SLC1A2, TMEM181, LILRP2, VENTXP5,
MAT1A, ACSM1, VPS13A, RP11-52B19.8, SLC35F5, SEC31A, BCAR1P1, LONP2, COBLL1, FAM47B, PDCD4, OMA1, TBPL2, ZNF704, DENND2D, GNMT, FAM197Y1P, ZNF189, PNLIP, STXBP4, ZNF397, AADAC, MAS1LP1, TAAR4P, ARFGEF1,
NEK4, ZNF616, TBC1D30, SPAG11A, CYP20A1, RP11-93K22.7, SENP7, MGA, FRY, PNLIPRP2, ABHD18, RBL2, BHLHA15, ARMCX3, HLCS, DOCK1, CCDC91, H2BC18, CREB1, MEIS1, ABRAXAS1, PBRM1, ADORA3, TADA2A, SH3YL1,
ANKRD62, NAPEPLD, SNX1, HSD17B4, MON2, INIP, PHKB, CA5B, GRK3, PREPL, AMY1C, RP11-403I13.4, RYR2, RP11-335E14.1, XPNPEP1, FAM8A2P, SORBS2, ZNF626, GIPC2, OTOGL, ABCB10P4, MCTP2, EDEM3, TTC17, KIAA0586,
CNGA2, CYP3A4, RASGRP1, RP11-74K11.1, ZNF518A, PLA2G1B, ZNF234, TMEM107, ICA1, AC130709.1, DET1, CCDC186, TMT1A, OSBPL10, LRBA, PLXNC1, ATP8A1, ANK3, UEVLD, RP11-766F14.2, NPAP1P7, UNC13B, ELK1P1, SKIC3, NDUFB1,
RAB2B, CIDEB, B3GALT2, SEL1L, CBR4, NEK1, FLYWCH1P1, ADAM6, RP6-149D17.1, TMEM125, CLASP2, ZKSCAN1, LA16C-60G3.7, TMEM273, TSPY1, ZNF813, STAU2, L3MBTL4, FNDC3A, AP4S1, DEFB118, ICE2, USP47, GRB10, AMY2A
